NEIL3 (Homo sapiens): relations recorded in curated interaction databases

NEIL3 interacts with ACACA (BioGRID) [PMID 35031058]; BCL7C (IntAct/BioGRID) [PMID 26496610]; BICRA (IntAct/BioGRID) [PMID 26496610]; BTN1A1 (BioGRID) [PMID 35031058]; CCN1 (BioGRID) [PMID 35031058]; CDKN2AIP (IntAct/BioGRID) [PMID 26496610]; CIRBP (BioGRID) [PMID 35031058]; CKAP4 (BioGRID) [PMID 35031058]; CPNE8 (BioGRID) [PMID 35031058]; CRYBG2 (BioGRID) [PMID 33961781]; CSDE1 (BioGRID) [PMID 35031058]; DHX30 (BioGRID) [PMID 35031058]; DHX9 (BioGRID) [PMID 31980815]; DSC1 (BioGRID) [PMID 35031058]; EDAR (BioGRID) [PMID 33961781]; EEF1E1-BLOC1S5 (BioGRID) [PMID 35031058]; EIF2AK2 (BioGRID) [PMID 35031058]; ELAVL1 (BioGRID) [PMID 35031058]; ENY2 (IntAct/BioGRID) [PMID 26496610]; EWSR1 (BioGRID) [PMID 35031058]; FAM120A (BioGRID) [PMID 35031058]; FKBP5 (BioGRID) [PMID 35271311]; FTL (BioGRID) [PMID 33961781]; FXR1 (BioGRID) [PMID 35031058]; GFAP (BioGRID) [PMID 35031058].
NEIL3 interacts with GPATCH4 (IntAct/BioGRID) [PMID 26496610]; H2BC21 (BioGRID) [PMID 35031058]; HBA1 (BioGRID) [PMID 35031058]; HBA2 (BioGRID) [PMID 35031058]; HDLBP (BioGRID) [PMID 35031058]; HMCES (IntAct/BioGRID) [PMID 26496610]; HNRNPA0 (BioGRID) [PMID 35031058]; HNRNPA2B1 (BioGRID) [PMID 35031058]; HNRNPDL (BioGRID) [PMID 35031058]; HNRNPF (BioGRID) [PMID 31980815]; HNRNPR (BioGRID) [PMID 35031058]; HSP90AA1 (BioGRID) [PMID 31980815]; HSP90AB1 (BioGRID) [PMID 31980815]; IGF2BP3 (BioGRID) [PMID 35031058]; KCNE3 (BioGRID) [PMID 33961781]; KRT13 (BioGRID) [PMID 35031058]; KRT17 (BioGRID) [PMID 35031058]; LPL (BioGRID) [PMID 35031058]; MAP1B (BioGRID) [PMID 35031058]; MAP4 (BioGRID) [PMID 35031058]; MBP (BioGRID) [PMID 35031058]; MYO1C (BioGRID) [PMID 35031058]; NEFL (BioGRID) [PMID 35031058]; NNT (IntAct/BioGRID) [PMID 26496610]; PARP1 (BioGRID) [PMID 31980815].
NEIL3 interacts with PIP (BioGRID) [PMID 35031058]; PIPSL (BioGRID) [PMID 33961781]; PLEC (BioGRID) [PMID 35031058]; PRKDC (BioGRID) [PMID 35031058]; PRKRA (BioGRID) [PMID 35031058]; PRNP (BioGRID) [PMID 36543142]; PRPF40A (IntAct/BioGRID) [PMID 26496610]; PRRC2A (BioGRID) [PMID 35031058]; PSPC1 (BioGRID) [PMID 35031058]; PTGES3 (BioGRID) [PMID 33961781, 35271311]; QKI (BioGRID) [PMID 35031058]; RBM25 (IntAct/BioGRID) [PMID 26496610]; RBMX (BioGRID) [PMID 35031058]; RECQL (BioGRID) [PMID 35031058]; ROCK1 (IntAct/BioGRID) [PMID 26496610]; RPS27A (BioGRID) [PMID 31980815]; RSBN1L (IntAct/BioGRID) [PMID 26496610]; RTCA (BioGRID) [PMID 35031058]; RUVBL1 (BioGRID) [PMID 31980815]; RUVBL2 (BioGRID) [PMID 31980815]; SF1 (BioGRID) [PMID 35031058]; SF3B2 (IntAct/BioGRID) [PMID 26496610]; SFSWAP (IntAct/BioGRID) [PMID 26496610]; SLC25A13 (IntAct/BioGRID) [PMID 26496610]; SLC2A1 (IntAct/BioGRID) [PMID 26496610].
NEIL3 interacts with SLC31A1 (BioGRID) [PMID 33961781]; SMARCA4 (IntAct/BioGRID) [PMID 26496610]; SNRPA1 (BioGRID) [PMID 31980815]; STAU1 (BioGRID) [PMID 35031058]; STK36 (BioGRID) [PMID 35031058]; STRAP (BioGRID) [PMID 35031058]; STRBP (BioGRID) [PMID 35031058]; TNFRSF1B (BioGRID) [PMID 33961781]; TP53 (IntAct/BioGRID) [PMID 25402006]; TWIST1 (IntAct/BioGRID) [PMID 25402006]; UBA52 (BioGRID) [PMID 31980815]; UBB (BioGRID) [PMID 31980815]; UBC (BioGRID) [PMID 31980815]; VARS1 (BioGRID) [PMID 35031058]; VIM (BioGRID) [PMID 35031058]; XRCC5 (BioGRID) [PMID 31980815]; XRCC6 (BioGRID) [PMID 31980815]; YBX3 (BioGRID) [PMID 35031058]; ZG16B (BioGRID) [PMID 35031058].